GO term: lymphocyte migration into lymphoid organs
Species: Rattus norvegicus
Database: Gene Ontology annotations
Description: The movement of a lymphocyte within the lymphatic system into lymphoid organs such as lymph nodes, spleen or Peyer's patches, and its subsequent positioning within defined functional compartments such as sites of cell activation by antigen.
Identifier: GO:0097021
Parent terms: is a lymphocyte migration
Child terms with annotated genes: lymphocyte migration into lymph node (3)
Aspect: biological process
Evidence codes: IEA electronic annotation; ISO sequence orthology

Genes annotated directly (8):
- Fut7 (fucosyltransferase 7): involved in, ISO
- Nedd9 (neural precursor cell expressed, developmentally down-regulated 9): involved in, ISO
- Ext1 (exostosin glycosyltransferase 1): acts upstream of or within, ISO
- Lrp12 (LDL receptor related protein 12): acts upstream of or within, ISO
- Artn (artemin): involved in, IEA; ISO
- Gpr25 (G protein-coupled receptor 25): involved in, IEA; ISO
- Cadm1 (cell adhesion molecule 1): involved in, ISO
- Crtam (cytotoxic and regulatory T cell molecule): involved in, IEA; ISO

Further genes annotated to more specific terms (2):
Fut4, Wnk1
